amyotrophic lateral sclerosis type 5
Rattus norvegicus, Alliance of Genome Resources disease annotations

An amyotrophic lateral sclerosis that has material basis in mutation in the SPG11 gene on chromosome 15q21.

Identifier: DOID:0060197
Synonyms: ALS5; amyotrophic lateral sclerosis 5; juvenile amyotrophic lateral sclerosis 5
Parent terms: is a Juvenile Amyotrophic Lateral Sclerosis
Evidence codes: IEA electronic annotation

Associated genes (1):
- Spg11 (SPG11 vesicle trafficking associated, spatacsin): implicated via orthology, IEA based on SPG11 (Hsa)
